NCI-H1092
Homo sapiens, Harmonizome dataset Klijn et al., Nat. Biotechnol., 2015 Cell Line Gene Mutation Profiles

disease: carcinoma; classic small cell lung cancer (lung primary) (Cell Line Ontology, CLO_0007980)

Set type: cell line
Association: gene-cell line associations by mutation of gene in cell line
Measurement: single nucleotide polymorphism by microarray

Genes (163):
CEP350, SDK1, STON2, PLEKHA8, ADAM10, DNAJC7, CABP4, RET, NELL2, FASTKD1, ABCA7, SCAND1, BPTF, ADAMTSL1, ATP2B4, ZNF615, NSMAF, PIP4K2A, RAB40A, CTSS, GPR3, MYLK, SAMD9, POGLUT1, PLXNB2,
HOXA3, CAPS2, CLASRP, KCTD14, ZNF425, RFX7, AQR, CCDC102B, NKX2-4, KIFAP3, ZDHHC11, FOXP2, KIF15, MET, MROH1, C2CD3, ORAI1, SMARCA4, KIF14, TMEM255B, SSX2IP, KIAA0232, BBS10, PRUNE2, WRAP53,
CSMD3, MSANTD4, MROH8, ZNF112, CADM2, TLCD3A, NCOR2, PDZRN3, EGFR, DENND5B, SRSF11, LLGL2, GEN1, DDX55, GULP1, OBSL1, AGTPBP1, XKR6, KHDC4, KPNB1, TRRAP, KIF26B, MCMBP, PGRMC2, CSDE1,
ABLIM1, EHMT2, IDUA, ZDBF2, CACNA1A, GOLGB1, TGFB1I1, ITGB1, ZBTB48, TSACC, TLN1, BRIP1, KLHDC8A, ASNS, CBARP, DNAH11, MUS81, BNC2, BUB3, OLFML2B, RADIL, PVRIG, B3GLCT, IFIH1, PCDHGB6,
KIF18B, NRIP2, PNRC1, LONRF2, FKBP15, RNF220, SIPA1L2, SMAD9, RMC1, CNTRL, CEP120, ATAD3B, SORCS2, SRRM2, CTSO, HYDIN, UBR7, NR1H2, TMEM175, CTNNB1, ZNF391, DLG2, SLC33A1, ZNF132, WDR7,
ITPK1, UST, RFX5, MAP3K20, USP14, ADCY9, HARBI1, SFPQ, CLSTN2, PLEC, HFM1, SHROOM2, L3MBTL2, SCAF8, EDEM3, SERINC2, RALGAPA2, TRIM68, MBD1, WDR17, BCL9L, DDX25, KIT, ZNF630, POLQ,
EIF3D, NARF, MS4A8, NTRK3, TAF1L, NSD2, MRTFA, ONECUT2, TNFRSF10B, TANC1, MTARC1, SPOCK2, ESRRG
